# regulation of chylomicron remodeling

Organism: Gallus gallus
Source: Gene Ontology annotations
Aspect: biological process
Evidence codes: IEA electronic annotation

Any process that modulates the rate, frequency, or extent of chylomicron remodeling. Chylomicron remodeling is the acquisition, loss or modification of a protein or lipid within a chylomicron, including the hydrolysis of triglyceride by lipoprotein lipase and the subsequent loss of free fatty acid.

Genes annotated directly (2):
- ANGPTL4 (angiopoietin like 4): involved in, IEA
- ANGPTL3 (angiopoietin like 3): involved in, IEA

Identifier: GO:0090318
Synonyms: regulation of chylomicron remodelling
Parent terms: is a regulation of cellular component organization; is a regulation of multicellular organismal process
Regulates: regulates chylomicron remodeling
